GO term: transmembrane receptor protein serine/threonine kinase activity
Species: Gallus gallus
Database: Gene Ontology annotations
Description: Combining with a signal and transmitting the signal from one side of the membrane to the other to initiate a change in cell activity by catalysis of the reaction: ATP protein serine = ADP + protein serine phosphate, and ATP + protein threonine = ADP + protein threonine phosphate.
Identifier: GO:0004675
Parent terms: is a protein serine/threonine kinase activity; is a transmembrane receptor protein kinase activity
Child terms with annotated genes: transforming growth factor beta receptor activity (8); activin receptor activity (8); BMP receptor activity (6)
Aspect: molecular function
Evidence codes: IEA electronic annotation; ISA sequence alignment; ISS sequence or structural similarity

Genes annotated directly (3):
- TGFBR2 (transforming growth factor beta receptor 2): enables, IEA; ISA PMID:8167376
- BMPR1B (bone morphogenetic protein receptor type 1B): enables, IEA; ISS
- ACVR2A (activin A receptor type 2A): enables, IEA; ISS

Genes annotated directly: enables, IEA (10):
- A0A8V0ZRX3
- ACVR1B (activin A receptor type 1B)
- ACVR1C (activin A receptor type 1C)
- ACVR2B (activin A receptor type 2B)
- ACVRL1 (activin A receptor like type 1)
- ATVR1 (serine/threonine-protein kinase receptor)
- BMPR1A (bone morphogenetic protein receptor type 1A)
- BMPR2 (bone morphogenetic protein receptor type 2)
- TGFBR1 (transforming growth factor beta receptor 1)
- TGFBR2L (transforming growth factor beta receptor 2 like)

Further genes annotated to more specific terms (2):
LOC101751669, SOSTDC1
